Organism: Homo sapiens
Source: Enrichr library PFOCR Pathways 2023
Set type: genes read from a pathway figure of a published paper
Resource: https://pfocr.wikipathways.org/

Genes (13):
CCL12 TLR3 IFNG CCL2 IRF3 SMAD2 CCL3 TGFBR1 CCL4 TLR4 MYD88 TGFB1 CCL5

Set: PMC3357552 F7
Study: PMC3357552
